CENPX (centromere protein X)
Homo sapiens, ChEA3, GTEx co-expression library

Content: the 300 genes whose expression follows the factor's most closely across GTEx samples

Co-expressed genes (300):
LRRC45, NUBP2, DOLPP1, SDHAF1, PIH1D1, BDH1, HSBP1L1, RPS19BP1, TMEM141, FBXL6, COA3, CKMT1A, UQCC3, NR2F6, SELENOO, DTYMK, FAM174C, MPDU1, RPS6KA4, MRPS34, MISP3, GALE, DCXR, GCHFR, TRIR,
ARL16, RPUSD1, RPP21, RASSF7, TST, ZNHIT1, MPND, LYPLA2, GPX2, FOXA1, MPST, SPOUT1, SLC25A10, PSMG3, GRTP1, WDR18, LSM7, PYM1, GFER, SIGMAR1, ZFYVE19, HINT1, TUSC8, C8orf82, YDJC,
NHERF1, SERINC2, NT5C, GFOD2, PCSK9, NTHL1, THEM6, TXN, CYP2C18, EIF6, SOWAHB, CIAO3, PQBP1, TP53TG1, NHP2, LAMTOR2, TMEM238, FAM32A, VPS25, STAP2, SEMA4G, DCTPP1, NANS, SLC33A2, PXMP2,
MRPL52, AP2S1, NAPRT, DDX49, DBI, DDT, TMEM54, CHCHD1, TXNDC17, POP7, C1orf35, DOP1B, TCTN1, POLR2E, DNAJC17, SMUG1, TIMM13, PRPF31, GGH, ASL, MRPS26, CYP4F11, TMEM256, EBP, APRT,
POLK, SIRT6, HSD17B10, SEC14L2, TSLIG3C, DMRTA1, YJU2, AFMID, GIPC1, NEU4, WDR35, EDF1, EFNA2, SEPHS2, COX6A1, IMP3, TMEM67, WDR83, DHRS1, VPS13C, GSS, XYLB, ADCK5, ASB13, ADH1C,
ETHE1, HELZ, TNK1, HMGCS2, SHMT1, LIN7C, ZNF823, GNE, MRPL4, TARBP2, BBX, HNF4A, UCK1, HCN3, MIEN1, ACAA1, ZBTB37, AKR1A1, BBS9, MTG1, C19orf73, RCAN3, OCEL1, ZBTB7A, TTC28,
LIME1, AZGP1P1, ITPA, SRD5A1, HNF1A, SSH3, TTC38, MRPL54, TAOK1, UBR1, SLC25A5, TPD52, DECR2, SNHG11, PUSL1, SIRT7, HDGF, CEP112, DAO, ARF5, PMM1, SS18L2, MPLKIP, PDCD6, BLTP1,
XDH, DYRK1A, SLC22A23, ABHD17C, PLGLB1, GMDS, TTLL12, NR2C2AP, CAPN5, MTR, STYK1, CBLC, ALKBH6, ATOX1, CRCP, TMPRSS2, ENTPD5, OMP, CASP6, SNX13, PRKAR1A, CLTA, EBPL, MOGAT2, CCDC137,
ZGPAT, PAFAH1B3, ERAL1, NAPA, DOK4, PPIA, SAPCD2, CYP4F3, NMRAL1, EI24, TOMM40, SLC67A1-AS, NAT2, CC2D1A, MGAT4B, GALNT12, CBR1, CCDC93, NEK9, TP53BP1, FUOM, ARMC2, TOMM22, ARMC6, SPDEF,
TRIM26, POLD4, RNF43, PRDM5, GSDMB, FABP1, BAD, HMGCL, ESRP2, CREB3L4, HPDL, DPP3, UBE2K, SLC10A5, ZNF205, TMX4, CCDC191, PTGR1, KCTD5, SCAND1, TMEM183A, STK33, ISOC2, PCNX1, A1CF,
MRPL27, ARFIP2, PRKD3, FXYD3, PIPOX, OCIAD2, ANO7, HISLA, SLC25A36, TMEM82, OTUB1, GLG1, MBLAC1, DHRS4L2, TMEM45B, GLYCTK, MMAB, PANK1, NAALAD2, PPP1CA, ZNF576, SGK2, CLN6, RCE1, BRD10,
ZDHHC12, FAHD1, GPR15LG, PLPP6, ANG, RHPN2, DNPH1, SF3B5, HSD17B2, CORO1B, TRAF7, NIPSNAP1, GFUS, TMEM208, NAGS, CORO2A, F12, SLC16A13, DNAJC22, MAZ, MRPL11, KHK, SNRPF, TFR2, DYNC2LI1
